Organism: Homo sapiens
Source: Rat Genome Database disease ontology annotations
Evidence codes: IAGP association of genotype and phenotype

Genes annotated directly (2):
- COMT (catechol-O-methyltransferase): susceptibility, IAGP PMID:22070166
- NOS3 (nitric oxide synthase 3): susceptibility, IAGP PMID:23612386

Disease: Child Behavior Disorders
Disturbances considered to be pathological based on age and stage appropriateness, e.g., conduct disturbances and anaclitic depression. This concept does not include psychoneuroses, psychoses, or personality disorders with fixed patterns.
Identifier: DOID:9007370
Parent terms: is a Neurodevelopmental Disorders
